Organism: Homo sapiens
Source: Enrichr library CCLE Proteomics 2020
Set type: proteins with high abundance in a cell line or tissue by mass spectrometry
Resource: https://portals.broadinstitute.org/ccle

Genes (486):
WDR33, ARB2A, WDR26, PLEKHB2, GPATCH8, CYBA, DLG1, CASZ1, C5orf24, CDK2AP1, FLRT3, GDF15, NXT2, NCBP3, ESYT1, WDR82, ZC3H11A, LIN7C, FUBP3, B4GALNT2, BRWD1, PATJ, UBTD1, ATG9B, SHROOM2,
GFER, EXOSC9, XAB2, TENT4B, THOC1, SLC26A6, POLR1A, SPAG1, THOC3, PLK2, GFI1B, CSTF2, RSRC1, PRPF3, ERH, TDG, POLR3K, ZC3H6, PARD3B, RBM15B, KLRG2, FAM76A, HOMER2, MBP, PCDHB14,
PALS1, RRAS2, COL23A1, LRIF1, RSBN1, ERBIN, ARL15, MPHOSPH10, THSD7A, PHC3, EMILIN2, YES1, CHMP6, NFXL1, ARVCF, POLR3H, GATAD2A, NONO, NKAPD1, HOMER1, RNMT, TONSL, PDIA4, PRPF40A, PTPRB,
DGAT1, KAT6A, SMARCAD1, SPTY2D1, GOLGA2, ZFR, STX3, CSNK2B, ARID2, SLC38A1, CES3, DDX42, TRMT1L, COMMD3-BMI1, ZKSCAN4, REST, MYBPH, POLR2E, COBL, RBM39, RCL1, MRPS10, SPRYD7, TNFRSF10D, MSI1,
PROSER2, PIGW, NOP14, LARP7, APTX, HNRNPC, POLR1G, ORC2, LYAR, SLC29A2, TPRN, SFPQ, LUC7L3, SLC7A5, ZNF597, USP7, EXOSC1, KHSRP, BORCS8, CNKSR1, WDR12, TASOR2, EXOSC3, RAB3A, NUP210,
EXOSC8, ZCCHC17, AIF1L, TLNRD1, LYSMD3, INO80E, EXOSC2, ZSCAN31, PHF10, SF3B6, RNF6, MFAP1, RMND5A, GPKOW, UCHL5, UQCC3, POLR3E, MED6, EPB41L5, MNAT1, BBX, NOC4L, NCBP2, PPFIBP1, ZNF646,
NLE1, SAP18, CDKN2AIP, RTKN, GTF2A2, ARK2N, STRBP, RANBP2, ZHX3, ZNF629, RPRD1A, CNNM2, YPEL5, PHF6, MFGE8, COA7, BRD8, CPT2, EHMT2, CTBP2, SLC4A1AP, ZBTB43, NUDT16L1, CMTM6, EFNB3,
ACTR6, ILF2, TCTN1, SMARCC1, TAF15, C5orf22, PSG3, NUP98, PRPF18, MARVELD2, DHX9, ITFG1, GID4, YEATS4, ZNF326, PRRT3, SDSL, SYBU, MED26, PCGF2, KCTD18, CRCP, KDF1, MAP7D2, KRI1,
CBX8, THOC6, FRAS1, RBM14, RDH13, SGF29, DDX1, WDR20, DSN1, PCP4, DDX5, VANGL1, MISP, ZNF655, SNRPE, POLR3G, ENOX1, SUGP1, THOC2, TFIP11, BMP2K, CDPF1, SF3A3, NXF1, SF3B3,
HSPA5, HNRNPLL, RBM17, CTDSPL, WDR48, POLR2G, FBXO38, TENM1, HNRNPH1, TCF20, HNRNPH2, RANGAP1, DDA1, KLF4, PHF11, C1orf226, RCOR1, ATXN1L, ZFYVE28, AQR, TRIM33, SLC2A6, ATP13A2, NUMB, RRP15,
RUVBL1, CADM4, LIN7A, SHROOM3, FOXK2, ISY1, C3orf38, PSPC1, ZNF460, RSF1, PLA2G12A, DDX41, POLR2L, HNRNPA2B1, NOMO1, RAVER2, CBX1, TMEM237, DCAF15, RGPD2, DDX17, SF3A1, SOX17, NIP7, SETD2,
PAXBP1, IFI30, EHMT1, RANBP10, CGN, EP400P1, ZNF35, CCNT1, CBX7, RIOX2, PELI3, SLC30A1, ZBTB9, EGFL7, NUP54, PHIP, HNRNPF, FN3K, CBX4, TM7SF2, ITGB8, RSPRY1, DHRS2, REXO4, GNG5,
MCCC1, FSAF1, ATP6AP1, CPSF4, TPR, PARD6G, CELSR1, ADAMTS1, FGD1, SLC3A2, PNN, SNRNP40, BICRA, DBT, CSTF1, SIGIRR, ECHS1, NOS1AP, PPIE, USP6NL, GRWD1, KPNA6, ZNF280D, SMTNL1, TJP3,
EIF2AK3, HCLS1, AFF4, DHX16, MIA3, SART3, OCLN, IMP4, VWDE, RANBP9, TAF13, TOP1, ZNHIT6, RELN, GAB2, RASSF7, PDE6C, SYNJ2BP, CDC50B, SIRT6, TIMM8B, CXCL8, GTF2H2, ATP23, MAK16,
CSTF3, ZBTB48, KAZN, DDIT3, EFHD1, RRP7A, IMP3, TRMT10A, CENATAC, PHACTR3, SRRT, PPP1CC, MEFV, RBM22, HINT3, ZNF148, CWF19L2, AATF, NUCLEOLIN, RHOC, CSTF2T, NUP58, THOC7, BUB3, LAMTOR3,
LLGL2, DAZAP1, POLR1F, LAMTOR2, PPP1R15A, DDX39B, NUP50, PSME3, CHIC2, PCGF6, STXBP2, C16orf96, ZNF845, PARD6B, WDR18, ILF3, PPAN, CHDH, PTPRJ, TACSTD2, GID8, F11R, MKLN1, POLR1B, TARDBP,
PDPK1, DCAF10, EIF4A3, GCAT, PTBP3, NUDT21, SMARCE1, PIGX, NMNAT1, ISYNA1, CLP1, DYNLL1, KIN, CLDN1, PAX8, RBM5, UTP14A, LUC7L, TRIM28, ARMC7, LEMD3, DLG2, EPCAM, PDXDC1, PACC1,
SPON1, PPP1R14C, CRB3, GTF2H5, RAB17, SUPT7L, SMPDL3B, AMBRA1, ZNF383, ZBTB17, PTP4A1, POLR2H, TSLIG3B, PTK7, CPSF7, PLEKHA1, GTF2H1, TRAF4, WIZ, MPDZ, SCLT1, PARD6A, CCBE1, SORT1, SLC26A2,
RHOA, TIMM13, ZFP36, TTC19, PCSK5, FUS, COL18A1, STX11, POLR3F, FBN2, RBM26, LRRC7, EXOSC7, RP2, POLR1C, HSP90B1, DCAF13, PHLPP2, MTCP1, MAGOHB, POLR1H, IK, NVL, PRMT6, BEND3,
CLIC5, PRP4K, ICOSLG, TRMT10C, BRD7, UBTD2, PLCB4, ZC3HC1, GAB1, CELF2, PHLDB3

Gene list: MFE319 ENDOMETRIUM TenPx41
